Gene list: cytoplasmic vesicle (GO:0031410)
Species: Caenorhabditis elegans
Database: WormEnrichr library Coexpression Predicted GO Cellular Component 2018
Set type: genes predicted for the term from their co-expression with genes already linked to it

Genes (106):
abts-3 apa-2 B0198.3 bam-2 bar-1 blmp-1 camt-1 cccp-1 ceh-18 cfi-1 che-3 ctbp-1 daf-4 daf-5 daf-8 deb-1 dgk-1 dkf-2 dop-2 dop-5 dyc-1 dyn-1 egl-15 egl-2 egl-30
egl-4 egl-44 exc-5 exc-7 F54D1.6 frm-1 gar-2 gid-2 gpa-7 hda-4 hif-1 hlb-1 hlh-30 ida-1 jac-1 jnk-1 kin-2 kin-29 klc-2 klp-4 let-23 lev-10 lfi-1 lgc-39 lim-9
lin-14 lin-18 magi-1 mapk-15 mbl-1 mca-3 mgl-2 mpz-1 mrp-1 ncr-1 nhr-3 nlg-1 npr-28 pef-1 plx-1 plx-2 ptl-1 ptp-1 qui-1 rig-3 rig-6 rpm-1 sad-1 saeg-1 sax-7
seb-3 sel-2 sem-4 slo-2 sma-9 sup-37 syg-1 tax-6 trk-1 unc-1 unc-10 unc-103 unc-104 unc-116 unc-16 unc-18 unc-32 unc-49 unc-51 unc-58 unc-64 unc-68 unc-73 unc-79 unc-80
unc-82 vab-10 vhp-1 zag-1 zfh-2 zfp-1
